Human immunodeficiency virus type 2 (ISOLATE ST): curated Gene Ontology annotations
Source: UniProt-GOA
Evidence codes: ISS sequence or structural similarity

host cell plasma membrane (cellular component, GO:0020002)
- gag (Gag polyprotein): located in, ISS

virion membrane (cellular component, GO:0055036)
- gag: located in, ISS
